Category: Non-coding RNA: ncRNA (part 1 of 3)
Species: Caenorhabditis elegans
Database: WormCat

Genes (7850):
T23E1.5, K08A8.16, C25F6.25, M03F4.11, C48D5.6, AH10.8, F14F9.9, ZK795.7, K08B5.6, K08B5.3, K06G5.7, Y71H9A.8, C18F3.11, T25C12.9, F40E10.13, F29D10.6, Y42H9B.9, Y55D5A.10, T05C12.13, K11C4.10, F32B5.15, K12D12.9, F22G12.9, C25A11.6, Y111B2A.31,
M176.13, C09B9.80, C32C4.13, F58F12.5, F46F6.7, F11A1.12, H39E23.4, M117.9, Y67D2.10, K03C7.12, C18A3.20, ZK970.10, Y38H6A.10, T21B6.10, F10F2.15, Y73B6BL.279, T27E4.17, Y4C6B.99, Y67D8C.20, VC5.17, C55A6.15, C06E7.93, R186.13, W07G1.15, C50C3.17,
F08B12.9, T08G2.4, F47A4.6, F14F3.8, K08A2.13, Y54G2A.58, F58A4.17, Y69E1A.12, F36D1.17, F37D6.11, B0350.74, C43H6.11, Y69A2AR.43, Y55B1BR.7, F10E9.22, F19H6.9, B0495.18, T24F3.1, T04C12.30, ZC53.13, F56A11.9, Y41D4B.31, E01G6.9, K12G11.7, C07H6.15,
K02A2.9, T21G5.10, F09D5.3, EGAP3.3, F45D3.14, ZK973.24, T04C10.7, F54D12.13, F33C8.6, ZK180.9, F38H4.12, R09E10.15, ZK617.10, H13N06.11, E01H11.6, 2L52.2, F49E10.15, Y57G11C.1141, Y38C1AB.9, F14B8.10, W01H2.6, F58F12.10, W10C8.16, F28E10.6, C24A3.10,
C18E9.12, F54D8.8, T05B11.11, C24A8.8, F45H7.10, F09B9.6, F40F9.15, Y49F6B.16, Y102A11A.10, C41H7.11, K06C4.19, R09E10.14, K08E7.12, K04H4.9, C46F11.7, K03E5.6, C11D2.99, F26D11.18, F08G5.15, F56E3.5, ZK822.8, C48B6.12, B0285.14, F55E10.10, T27F7.10,
T26C11.10, T05E11.9, Y40C5A.20, Y46H3D.9, C05A9.6, F56A11.10, K01B6.7, F45B8.20, C18H2.7, K04D7.14, F52B10.10, C29A12.19, K03F8.3, K01D12.18, Y15E3A.13, R13.8, K02G10.9, W02B8.11, Y57A10A.44, C18F3.10, ZK742.8, F45G2.12, F46F3.21, H21P03.11, F13H6.19,
F34D10.10, T21D9.5, R09F10.18, C43G2.30, F58A3.7, T11F9.29, C16E9.17, T02E9.17, F58F12.11, C23H5.13, F31B9.6, F11H8.6, Y54E10A.22, F35H10.16, F32B6.14, F45E1.12, Y57E12B.6, F54C4.5, T26A5.10, F38A3.3, F46C8.20, B0361.13, R06B10.8, F17C8.10, T28B11.8,
F26D12.100, D2024.16, T23E7.8, Y57G7A.13, R193.4, Y64G10A.356, F46B6.18, F53F4.21, F16F9.16, K08H10.16, F36D1.21, ZK721.6, F54E4.13, F47C8.4, C24A8.12, F38A6.8, F19C6.12, F25B5.8, F45H7.14, R151.14, PDB1.2, C05D12.10, W04C9.8, K02B2.36, F52D10.11,
F58H1.22, H14E04.7, K11G9.13, F40E10.12, C49A1.17, C11G6.5, Y51H7C.16, F26A10.4, F54F12.5, T05G5.13, K08B12.8, F38B6.16, T13H10.10, C05G6.5, F53G12.17, Y11D7A.21, Y49G5B.5, F38G1.5, B0495.22, B0403.7, ZC506.9, Y37F4.10, F47C8.3, Y105E8A.46, Y17G7B.24,
F41C6.11, Y38A10A.8, F36G9.18, C34H3.7, F38E9.7, T23B12.12, ZK262.17, Y38E10A.30, K02A11.9, F59C12.9, F18A11.8, M04B2.10, C35A5.13, ZK617.20, F22B7.14, Y54G9A.16, C50E10.14, K03H4.7, W06B3.3, C05G5.8, Y92C3A.9, Y57G11C.56, Y95B8A.17, R12H7.7, R01E6.17,
K03H9.9, K02G10.16, Y15E3A.8, C14F11.18, C01A2.10, T19F4.5, C44B12.11, H14N18.6, T19A5.9, F57G12.9, T07F12.8, Y43E12A.5, ZK867.21, T06E4.16, T19F4.7, R186.12, C56E6.11, T05A6.13, T06F4.20, AH10.7, R155.8, F25H8.18, ZK84.12, Y53H1C.5, F53B3.8,
T12C9.9, C54G7.16, H03A11.10, T01H3.11, K08B5.7, F41H8.5, T19E7.25, C42D8.10, ZK1321.5, C43C3.8, Y59A8B.30, R01B10.7, Y47D3A.33, T09F3.6, K01A6.15, Y54E10A.28, K07E8.14, C01G6.13, R07B1.17, ZK973.13, Y54E10A.19, C29F7.11, C07A12.14, C50H2.15, R13H8.5,
R134.4, T01C1.7, K03H4.6, C54G4.12, C03H5.8, C11D2.101, Y80D3A.15, E02C12.17, F25D7.9, F14D12.9, W06B11.10, T09B4.15, F09F9.8, F37B12.7, Y59E9AL.37, ZC247.8, Y105C5A.1282, Y39G8C.6, F15A8.18, K04H4.13, Y55F3AR.4, F46C5.13, CD4.17, Y105E8A.43, F01E11.16,
C15B12.14, C35C5.15, C49F8.12, ZK381.41, C10C5.10, Y57G11C.1140, C39B5.15, T23H2.6, C34H3.10, R05H11.4, Y105E8A.36, F09F9.16, K08F8.8, K12H6.15, Y39G10AL.5, M70.13, F46A9.11, F12F6.12, C02D4.13, F26A10.5, F56F3.9, K02F2.9, Y38H6C.27, F09E10.15, F57F10.5,
B0432.16, T24D8.12, W02C12.4, D2024.15, Y105C5B.1420, ZK40.8, F27D4.11, C07A9.15, F10E9.14, cTel17.1, Y48G8AR.7, T13H10.12, F53B7.8, D2089.7, C26B2.11, ZK470.12, R13.9, T27B1.6, Y34B4A.13, C15B12.11, D1054.22, C34B4.9, B0395.8, T24A11.10, F55F3.9,
F46C8.9, Y76A2B.8, T12A2.20, C54D2.15, Y40C5A.15, T06H11.19, R173.9, C16E9.25, Y106G6A.6, K02F3.13, F55E10.11, W02A2.10, Y56A3A.39, F57G4.14, Y77E11A.17, Y39A3CL.8, ZK377.5, T21H8.8, Y37A1B.331, F54D5.18, F58H1.14, F29F11.7, F02D10.15, C27D6.15, T27A10.10,
R01E6.9, F12D9.6, F42A10.12, F31F6.14, C54G7.6, anr-33, T26H10.4, D1044.13, W01D2.7, cTel79B.1, K12G11.10, T04C12.16, F26C11.6, C02B4.13, M153.8, C04C11.15, B0310.12, T22E5.10, F13H6.21, F34D6.10, W10C8.11, F18A1.10, C14F11.30, T14B4.14, C18D1.11,
R07E4.7, C54G4.15, H22K11.9, C50C3.18, F44A6.7, F40G9.21, C40C9.16, W09G3.15, K08A8.21, F45H7.15, ZK632.17, M01E10.5, Y38F2AL.9, ZC504.13, F56D1.8, C29A12.12, C09D8.2, C33F10.17, F40H3.11, Y53C12B.8, R10E12.7, T12C9.10, 2RSSE.6, Y47D3B.24, F14F3.15,
AC3.15, C14A11.10, F40H3.15, W01A11.18, F53B7.13, F48C5.7, R01H5.2, W01C8.13, M03A8.6, F54G2.3, ZC64.14, K02H8.4, F46F2.12, C10G11.12, Y51H7C.20, T06F4.5, F58H1.15, F16F9.17, C48A7.10, C23F12.7, F52D10.9, C52E4.18, F55C10.11, F31F6.16, B0496.12,
K07C5.16, C25G4.16, K05B2.9, Y58A7A.10, F12F3.6, F44E5.8, F14F11.5, C30B5.14, Y43F8A.10, B0454.19, R173.10, Y67D2.8, R13F6.14, R01E6.15, C35A11.10, F43D9.13, F02G3.5, W08F4.21, C06A8.13, F57C7.8, B0024.17, C06G1.15, F32D8.17, F14B8.8, W05B2.12,
W09D6.9, C01C4.7, B0496.15, R153.8, T27B7.9, C16E9.20, F25H10.6, ZK381.47, M03F4.10, C24G6.11, Y40C5A.19, T24D11.3, F40B5.4, ZC21.17, F35G2.15, K06G5.9, R74.11, F26D11.16, F30H5.6, T06A10.105, ZK662.8, K02A4.13, K10C3.8, C06E8.6, F10E9.21,
F40G12.16, C56E6.15, K08B4.41, C08B11.13, T27A1.9, C13B4.6, ZK938.9, F29F11.11, C08E8.12, F26A10.12, F16A11.5, K01A11.7, H32C10.97, T26H2.15, T14G10.10, C34F6.17, T22B7.10, T06F4.8, T07F12.9, C14F11.23, F25H8.15, T06D8.17, T13H10.13, F57B1.14, C08B11.11,
F07C3.13, C50A2.6, F29G9.16, C29H12.7, F15H9.9, B0496.13, Y51A2B.15, F22A3.11, F26A10.22, F31E8.19, T23F1.9, Y51A2D.30, C02B8.11, C25F6.21, F52B10.4, W09D6.10, Y38C1BA.5, W07G1.13, ZK1248.21, C01F4.4, H01G02.11, T08G11.9, D2023.16, Y48G8AL.17, Y51A2D.34,
C41G11.8, F56A4.13, F32A6.10, R10E12.3, F35G2.12, F12D9.15, M195.6, Y41C4A.26, C23H3.10, Y60A9A.4, C52B9.14, T14F9.9, R05G6.19, B0001.10, C18C4.11, F22B7.15, T27C5.19, C17E4.18, C54G4.11, C15F1.13, T05A6.15, C06A12.20, F57G12.5, W09G3.13, F41D9.6,
T10B10.14, R04E5.13, F46C8.14, F54D12.17, ZK892.9, R11B5.2, F57A10.8, F52B10.14, F52F12.17, C13C12.5, C46F11.8, F11D5.20, T04C9.9, T24D5.8, F22A3.10, C26E1.7, F13C5.9, F08B12.7, K10D6.18, ZK353.12, F40H6.7, F26D11.17, ZK617.17, H32C10.96, C47D12.9,
C36F7.24, T06E4.18, Y46E12A.6, F35D2.14, F52E10.6, ZK370.11, R11F4.6, F57C7.12, Y59A8A.8, W01A11.15, C15C8.11, C17D12.17, Y15E3A.15, ZK899.10, K09B11.20, W04G5.15, T20G5.17, W01C8.15, F26D10.23, C06E2.14, F40H6.8, C41G11.20, F27D4.9, K01A2.15, F58G1.12,
T28B4.13, B0001.12, Y47H9C.17, R160.8, C06A6.9, Y47D3B.23, K03A11.8, Y15E3A.16, F58F12.7, F58H1.20, C05B5.14, K07F5.21, T28B11.19, C52A11.5, C18D1.13, ZK563.11, C02D4.6, Y37A1B.333, F54E4.14, Y65B4BR.11, F56G4.8, K10D6.20, T01H10.9, Y75B8A.50, R07H5.13,
F56D12.11, ZK632.16, F54E4.5, Y47D3B.19, Y46G5A.46, F47G3.6, C09B7.11, R01E6.16, B0244.14, C54D2.18, T12E12.44, F31E8.14, T24C2.9, H22K11.8, C01B7.11, C49F8.13, W06H8.9, F46F3.7, F21D9.9, anr-11, Y67D11A.3, F12F6.19, C03A3.5, R05G6.18, F56E3.7,
F12F6.13, Y39G8B.12, F35D2.7, R160.11, Y43H11AL.8, F21C3.10, ZC53.12, C09B7.6, T01B4.5, C30C11.12, C15A7.5, ZK470.9, Y102A11A.12, F33C8.8, F54F12.3, ZC518.6, F19D8.6, T28B11.14, K01B6.5, ZC53.17, Y54G2A.65, ZK993.4, F29D11.3, F42D1.9, B0350.85,
T24B8.12, Y102A11A.11, W08F4.15, Y49E10.33, F46G11.7, F58A3.6, C02B4.5, R12C12.12, F40E10.11, Y18D10A.28, Y37E11B.14, R06C1.7, K07A9.5, C32E12.8, C34D1.12, R04E5.16, Y49F6B.20, F16A11.7, C39E6.12, F58A4.20, C03H12.3, C37H5.16, C07A12.17, R13H7.19, Y49F6A.11,
ZK616.64, ZK84.10, Y51A2D.35, F43E12.5, H13J03.3, R03E9.8, F13H8.13, F29F11.8, T28C12.13, ZK1025.15, ZC123.7, F45H11.9, T09E11.13, T28B4.14, C10G6.53, C37A2.9, C34H3.12, B0198.7, D1046.10, F55C5.15, F42D1.14, Y46E12BL.9, F20A1.14, F52F12.19, F13B9.10,
W04E12.12, C17G1.10, F25H8.19, C18A11.13, Y40C5A.18, T06A1.8, Y59E1B.1, C47E8.14, Y39D8B.4, T10H10.5, ZK897.9, F23H12.19, B0457.8, F49E2.9, Y59A8B.38, C05B10.15, C37A5.15, F42A9.13, C26C6.12, F47G3.7, ZK669.8, ZK809.14, F22B3.21, ZK218.23, C40C9.8,
C29H12.10, W09G3.14, Y44A6B.5, W01A11.14, T19B10.14, T09B4.14, T14F9.11, ZK389.1, K04G2.14, T24A11.9, F13H6.18, ZK863.12, T06H11.20, C34E7.6, T13H2.6, C04A11.7, R10E11.13, F29B9.13, M117.12, F14H12.12, D2023.17, F31F6.15, T25C12.10, F48C5.6, R09F10.13,
H36N01.4, T27D1.4, T12B5.16, Y7A9D.62, C27A2.10, B0035.19, C25H3.20, Y32F6B.5, B0034.14, R01E6.14, C01F4.7, H36L18.5, D2024.14, F53B2.15, W01A11.19, srpr-1.2, C23H4.9, Y95B8A.14, W01C8.8, ZC504.7, C53C7.8, K07A12.9, R04F11.20, F26A1.18, anr-58,
C17E4.14, D1022.13, K08A2.15, W03D2.14, F46G11.11, K04H4.11, ZK525.6, F20D1.12, Y17G7A.3, C16C2.9, Y48G8AR.5, F08F3.14, F40B5.5, C29E6.17, C02C6.4, K09F5.8, ZC53.14, lfor-1, Y18H1A.16, H35N09.3, C26E6.14, Y39B6A.72, T24D5.9, Y57G11A.226, F23B12.12,
C36F7.26, F43C9.7, K05B2.6, Y66D12A.27, C01C4.6, C14F11.21, T19C4.20, F09C11.2, C09H10.17, ZC123.6, F58B6.9, R02D5.14, K11E4.7, C44B7.17, F16F9.13, M01A8.4, Y38C1AA.15, C09B8.10, C27D11.3, K08A8.15, T05A6.9, C43C3.6, F57B7.6, Y67D8A.9, C02C6.10,
ZK994.9, C34D1.9, K08A8.8, ZC513.17, F35D2.9, R05F9.14, T01H8.6, F10D7.7, Y53F4B.59, F20A1.12, C54D1.10, C01F6.13, F25F8.5, C43C3.11, F59C12.10, F23H12.18, T21C9.15, R09A8.8, ZK836.6, F13D11.16, ZC581.14, K02H8.5, F28B12.5, DY3.12, ZK757.7,
F13E6.9, Y48C3A.23, F32B5.16, T06H11.10, W01C8.14, F07C3.12, F35G2.9, ZK84.13, F47E1.8, C01F6.15, F56H6.17, F29G9.17, F56A11.11, T04F8.15, Y39B6A.71, F54E4.11, C03A3.6, ZK381.40, T28B11.20, F11D5.16, F14B4.4, T05A6.10, F22B7.16, C01H6.11, T13H10.8,
E01G6.12, ZK381.58, C29H12.14, F38A3.5, C18D1.20, C39B10.11, ZK131.13, T06F4.12, ZK867.14, K06A4.11, F45G2.13, W10C8.7, R04B3.7, Y105C5A.1284, F55A12.13, ZK836.14, F10E9.19, H11E01.4, F26D11.20, C56A3.12, C05A9.7, Y105E8B.13, F29F11.9, F08C6.11, Y61B8B.3,
K02A4.7, C46A5.14, F17A9.7, C17E4.16, F45E1.9, C53C11.7, H01G02.7, C09B7.12, F27D9.9, C02F4.10, 2RSSE.4, Y17D7B.13, F08G5.21, K03H9.14, C33D12.13, C26E1.6, R151.18, K09F5.10, C02E7.17, T03F7.14, C52D10.131, F32B5.10, Y15E3A.12, K11E8.7, R90.10,
C50E10.13, Y73B3A.23, F41D3.16, B0507.14, F40F4.9, ZK662.7, R12G8.4, C11G10.7, T11F9.26, R08E3.8, C01A2.8, T28D6.15, R09D1.16, Y39G8C.11, F46F3.9, B0410.4, F10C1.14, C01B10.49, F47C8.2, C14F11.9, F02C12.7, C24E9.2, T05A6.12, T21D9.4, F56E3.17,
anr-50, F31E8.13, F11D5.13, T02C12.7, T02E9.21, C34H3.23, K09F5.7, M79.14, ZC53.21, T01G1.5, F07E5.11, ZC13.11, R153.6, C05E11.9, F55D10.6, H06I04.13, F57G12.16, F40B5.7, K11E4.9, Y48G8AL.18, M02F4.12, F13G11.144, C03A3.7, T04B2.9, C09D8.12,
T27E4.16, Y105E8A.45, Y70D2A.6, ZK1086.5, F22E10.9, F19D8.9, K09A11.9, ZK678.11, C34F11.17, F36D4.10, anr-10, B0280.19, F45F2.16, C33G3.8, T09B4.18, C11E4.9, R02D5.20, R12B2.9, Y55F3BR.15, C08G9.8, C02G6.5, B0212.7, F25B4.12, T07D3.10, F08B12.10,
C02D4.8, Y116F11A.7, Y37E11B.11, clc-22, F25H10.4, C07G3.13, Y53C10A.19, ZK593.11, T15B7.19, Y39A1B.5, B0365.8, Y116A8B.97, C18B12.13, F12D9.11, W05E10.8, F28C1.11, F25F2.4, F33C8.7, F16F9.11, T12D8.11, C11G10.12, F31E9.11, C28A5.9, H16O14.76, F08G5.14,
W02B8.12, F35D2.11, T27E4.18, F37B12.12, C09G5.12, Y104H12D.5, C06E1.14, T05A1.16, T09D3.12, Y69H2.25, C24A3.11, F47F2.8, C56E6.14, T25D10.7, C08E8.14, C44E12.4, C43D7.14, T22B7.17, F57G8.13, T12C9.8, F43D2.9, K03B8.16, Y58A7A.8, C32D5.15, ZK381.46,
F54H5.11, F15C11.7, F28F5.10, M70.11, F08F1.17, Y39A3CL.10, H13N06.8, Y67D8C.19, K01B6.8, K02F2.11, B0478.26, F58H1.17, Y47D3B.18, C14F5.11, R10E11.12, C49F8.11, T22B7.21, H30A04.12, anr-32, T21C9.14, C33G3.10, Y40C7B.10, F11D5.17, ZC412.12, F09F9.9,
K07C5.15, ZK381.55, ZC477.15, T10H10.4, M01H9.8, M163.22, ZK185.6, ZK525.4, F23H12.17, C14F11.31, K02E10.12, T26H2.13, R173.7, F13H6.8, ZK836.13, Y15E3A.14, Y79H2A.14, T21F2.2, F56C11.7, F11D5.21, F28F8.12, F13B9.9, F12D9.12, ZK154.8, F45H7.12,
H36N01.1, K08B12.6, C08B6.16, anr-26, C47G2.19, F17C11.20, C52G5.7, C15B12.12, T24D8.13, F31E8.16, M04C9.9, K04H4.8, Y55F3BR.19, K10C9.11, C16B8.11, F28C1.13, F45D3.10, Y43F8B.27, Y113G7A.20, F46A9.12, Y55F3BR.13, R102.15, C10F3.16, M163.18, C14F11.17,
F13H6.15, ZK381.35, K10C3.11, T23F11.7, T05G5.15, Y73B6BL.287, C18D1.12, C27D6.13, F13H6.24, K11G12.9, ZK617.16, F35B12.16, C18F3.8, ZK270.3, C08F8.11, Y71F9B.19, F08G5.9, C30C11.5, T01C1.12, C34D10.3, R07E4.9, B0393.13, T09B9.7, F16F9.7, Y55F3BR.12,
T07A5.8, C17G10.14, C54G6.6, F32B5.13, Y49G5B.6, K03A1.10, ZC504.15, K10C2.10, T19C11.1, F36D4.9, T28B11.15, ZK593.14, F19B6.6, ZK897.8, C05E11.16, R05G9.4, F49C5.13, F17A2.15, C34H3.4, T24B8.14, K08E5.11, Y40B1B.10, T25D10.8, D2092.15, K10D6.13,
T13B5.10, F26G1.13, E03H12.27, T04C12.32, B0207.13, B0207.15, C56E6.12, T07F10.12, F25G6.15, F43E12.4, F13D11.11, B0432.17, C12D8.24, K08C7.10, C18A11.12, F25D7.10, T24B8.9, B0286.9, F43D9.9, T24F1.8, ZK899.12, W06D4.9, ZK550.42, T06E4.17, F52B10.21,
2RSSE.5, F13B12.12, C50B8.7, T06E8.4, T06H11.12, R04F11.25, ZK622.9, T02E9.22, C37H5.15, C05A9.9, Y17G9A.87, C54D2.17, W09C2.13, C40C9.12, C17H12.35, W03G1.10, anr-9, F10E9.17, T25B6.10, C56G3.3, ZK1193.10, F29C4.9, Y39B6A.77, C54D10.18, C47D2.5,
F44E7.13, C24A11.12, F10C1.20, W07E11.5, Y43F8C.26, C41G11.17, R10D12.18, F25B5.9, Y110A7A.23, ZK816.9, C34E11.16, K08B5.5, LLC1.120, K03B8.21, Y65D7A.1, C48A7.9, VC5.16, K02D7.8, F13H10.11, F43G9.18, F52D10.8, C53B7.12, B0457.19, Y73A3A.1, F25G6.13,
C06E8.7, F13H6.26, M01G5.7, W07G1.19, C10H11.12, F10F2.11, C47G2.20, Y65A5A.26, T12A7.11, T19F4.3, B0496.17, B0304.10, Y47G6A.39, C34E11.17, F59B10.10, M60.10, E03A3.11, F47F6.14, F32G8.9, Y75B7AL.6, F25F6.4, B0454.18, Y37F4.14, ZK1251.15, T21C9.17,
F43D2.11, K08A2.12, T25C12.7, F26F12.17, B0284.7, B0207.14, F49E10.10, ZC581.13, C30E1.9, F18E2.12, C48E7.12, W05G11.8, Y71F9B.22, Y47D3B.22, F53A9.13, Y60A3A.33, C35A11.5, D2030.14, K03C7.7, C01B12.10, T07F12.11, VT23B5.1, F49E10.23, F29F11.12, T06H11.15,
F57F4.6, R03A10.11, F55C5.16, C16B8.13, F35A5.14, ZK867.19, F57B10.16, Y71H2B.12, F55C12.9, F37B12.14, F44E2.12, F08G5.13, K03E6.8, F44D12.18, F09E8.12, F36G3.7, H03A11.6, C26B9.9, Y53F4B.57, D1054.21, F42H10.11, T14B4.15, F10C1.17, ZK593.13, T09A5.20,
F14H12.10, T26E3.14, H19M22.6, F45D3.12, Y94H6A.14, ZK616.62, K02A4.15, F10C1.16, F07A11.9, ZK512.13, C49A1.11, F58B6.7, F12F3.5, R13H8.4, C10A4.11, K02H8.3, K09H11.14, M01G4.6, T04F3.11, C28A5.11, C05C9.7, C26G2.5, ZC518.7, T06F4.7, H27M09.7,
ZK381.43, F54B11.14, C02F4.11, E01G6.7, Y70D2A.5, F43G6.14, ZK617.23, T23F11.12, B0207.16, C16E9.19, Y48G8AR.6, C12D8.22, C16E9.21, C56G2.19, K08E4.11, F15G9.9, K10D6.23, F35B12.14, Y39G8B.11, C54G7.15, M01D7.10, F45B8.13, F46F3.12, C05E7.6, W01B6.15,
F43G9.17, B0350.73, Y95D11A.4, B0350.70, B0285.17, K02A4.10, Y39B6A.73, F02D10.10, Y22F5B.1, F25D1.9, F11D5.14, F37H8.10, T21H3.6, T09B4.13, ZC477.17, M04B2.13, T11A5.10, C39D10.14, ZK757.5, C15F1.12, T14F9.21, R08E3.7, ZK682.9, K08A8.18, T22D1.19,
T20B12.11, C14C10.9, T06F4.10, ZK867.5, F25G6.14, T03G6.4, D1044.10, Y119D3B.24, T10A3.5, ZK678.10, T04C10.9, ZK836.19, F14B8.12, T28D6.10, C34H3.3, Y47H9A.5, T28B8.9, C47E8.15, C09B8.15, C39B10.10, ZK973.16, K08E3.13, Y39G10AL.6, Y73B6BL.273, F57G12.11,
K03E5.7, ZK180.13, T22B7.11, F44A2.13, R106.7, F38B2.7, ZC334.15, R11E3.15, F31F7.8, K12G11.13, W02B12.18, F52E10.7, F26F12.14, F55C12.8, C41H7.10, T21H3.10, Y39G10AL.4, C32C4.15, T01C8.9, T27D12.10, Y73B6BL.274, C17G1.11, ZK682.11, C54G7.11, F28F9.11,
C05G5.9, C39D10.13, K06A1.10, K09E9.11, Y54G9A.15, C17H12.30, K07C6.17, F14F3.9, R11E3.18, F26F12.13, F46A9.9, Y97E10B.14, C16D9.14, Y7A9D.64, F19C6.11, T27E4.19, K04G11.8, Y39B6A.84, F49E10.21, F01E11.8, T27A1.8, W03D2.15, C48A7.12, Y80D3A.12, C10H11.13,
T03G11.19, F56A11.8, F26C11.5, Y17D7C.8, VC5.10, F08C6.14, C06A6.14, Y41C4A.28, C01B10.45, F48C1.14, T28D9.13, Y47H9C.16, F55C12.10, K09F5.11, C06A8.14, C03E10.9, D2013.13, F17E9.17, H06A10.3, F39D8.6, F13D12.11, F11D5.28, Y38F2AL.10, C04C11.8, F56A6.7,
Y67D11A.4, anr-3, F46F3.17, C37E2.7, F33H1.9, rpr-1, K03C7.4, F14D2.18, F32A7.9, T24A6.23, Y39A1B.7, C15H7.7, F46H6.7, DL2.2, C03E10.8, ZK381.53, F53B7.11, T04F3.9, cTel7X.3, R01E6.18, Y43F8C.27, F40E10.10, Y73F8A.1163, C40H5.12, B0348.9,
C16C2.8, F57F5.7, W03G11.13, C36E6.11, F16H11.6, F09C12.12, F22D3.8, T11F9.28, F19D8.8, F49E10.19, C01B9.7, Y67D8C.15, F38E11.24, C30C11.11, C06E4.16, F42H10.15, T05G5.16, C24H12.14, F59D12.11, M01D7.11, F35G12.14, Y57A10B.9, F15A2.8, D1044.11, Y47H9A.4,
ZK353.11, F31F7.9, K01D12.17, C05E7.5, C18C4.14, Y38C1AA.17, T19B10.15, C44B7.21, T06F4.13, K08A8.28, Y69A2AR.39, R02D5.16, C15B12.15, Y58A7A.7, Y54E10A.24, C34D1.10, F32G8.10, C11D2.98, C13C4.9, D1053.7, F28E10.14, Y4C6B.98, H35N03.2, T21G5.7, F55C5.12,
W04D2.12, C08E8.15, C54D2.8, T09A5.18, C08C3.6, K11D9.8, Y41D4B.30, W06B11.8, F36H12.65, C01H6.10, C42D8.18, D1081.18, T09B4.16, C29H12.13, C43G2.27, T24C2.8, C47G2.12, Y55D5A.9, C02B4.6, M05B5.10, F52B5.9, Y51H7C.38, K03H6.11, C14E2.10, F35D2.12,
F38B7.14, F46H5.10, Y48B6A.19, T09E8.6, T01C1.9, H12I19.116, Y67D8C.13, K01A6.21, F01G12.17, F10F2.13, Y51H7C.19, F36H1.15, C10F3.9, C52B11.7, F42G2.10, T12B3.10, F55E10.9, F17A2.16, C34D1.11, B0334.19, F57B1.13, R13F6.12, Y15E3A.10, F46F3.14, C42D8.16,
F56H11.12, W06H8.13, F53A3.8, F38B7.15, C44H4.9, F07A11.13, Y39G8C.8, C54D10.16, C01G12.15, K01A11.6, H30A04.8, ZC455.15, Y73F8A.1165, D2007.6, Y52B11A.16, Y53C10A.21, E01G6.5, T16G1.15, K01A2.14, K02H8.2, K02B2.35, R04F11.19, Y39G8C.10, R04F11.18, Y66H1A.9,
C16B8.12, T14F9.7, C32A3.4, F19D8.5, W10C8.14, F26D11.14, F43G9.15, C46A5.13, F15E6.12, F26E4.18, anr-30, R13A1.13, Y66A7AL.6, K03H1.18, C50H2.16, R07A4.5, R11B5.12, R06C1.8, T13H10.7, C54H2.7, F57B1.16, F13C5.8, M03F8.9, Y41D4B.35, Y71F9B.20,
ZK287.11, W01H2.9, T05B4.19, H06I04.10, C29A12.11, F09G8.13, T14B4.16, K10D6.16, F59B2.16, Y51H7C.34, F40F8.13, R02D5.21, K09F5.14, B0454.21, F21H12.8, T06D8.12, H08J11.7, F31F6.11, T01C3.12, F25B5.10, C41G11.12, C18A3.22, F49E11.12, C50D2.11, T14B4.13,
Y49E10.34, C14F11.16, F55F1.6, M110.12, F35B12.13, C30B5.16, Y42A5A.9, K10C3.7, Y54G2A.70, C25F6.29, T23B12.14, C18H7.15, C48D1.12, Y73F8A.1169, C40H5.10, C50C3.16, anr-27, W06B3.6, R07H5.14, C02C6.12, Y102A11A.15, F21C10.14, Y48A6C.7, F12F6.16, R12B2.11,
Y59A8B.28, C47C12.9, C35A11.6, C47A10.15, Y119D3B.23, K10C3.13, C54D2.10, C33F10.21, F11A6.4, ZK867.10, F53F8.8, R07D5.4, F22F1.7, F54D12.18, K06A4.12, Y67D8C.12, F22F4.8, E02A10.8, C52G5.11, C04A2.8, C36F7.20, E02A10.9, C36B1.16, Y102A11A.13, F14F11.3,
F45B8.19, C34H3.22, T10B9.12, Y55H10A.3, T03G11.13, W03G11.9, Y22D7AR.16, Y39D8C.2, W03G11.17, F58A6.12, Y66D12A.28, C26G2.6, C42D8.14, F11D5.24, F57B7.14, C52E12.8, F23B12.11, C15C8.9, F22A3.12, Y53H1C.11, R07E3.9, F09E5.21, C16B8.5, Y16B4A.4, M195.5,
C04H4.3, F11H8.7, M153.7, ZK836.12, T28F4.7, T21B10.8, F56H11.8, F20D1.13, K03C7.5, C36E8.10, Y43E12A.6, C43G2.25, Y54G2A.66, F18A11.10, C03F11.5, T06H11.7, T19D2.6, T19A5.13, Y76F7A.4, R02E12.9, C31G12.8, H24G06.4, Y113G7A.19, C06E2.12, C09F9.8,
F09C8.4, C16E9.26, Y41D4B.28, R02D5.11, H01G02.6, K04B12.5, B0491.t1, D2023.12, C34D1.6, Y24D9A.14, Y7A5A.22, F44E5.7, F54F7.12, Y49G5B.4, F02G3.7, F32A6.12, R90.8, T21B4.19, C32E12.6, anr-23, C39E9.16, Y57A10A.39, F01G12.19, H06I04.14, ZK1193.8,
K09A9.10, Y48G8AR.4, C36C9.8, K10C3.9, Y60A9A.6, F53A2.10, T04C9.10, F15A2.14, R02F11.6, R02F11.8, F02A9.8, F31B12.7, Y41C4A.29, ZK381.36, M02G9.6, Y51A2B.13, W01A11.16, Y59A8B.35, C18B2.7, K08B12.10, C44B7.20, C18H9.10, F57H12.10, C54C6.9, C02E7.16,
B0495.14, C08E8.13, C34D1.8, F09C8.6, C04E7.7, C03F11.7, F54F3.5, F41D9.7, F55C12.13, W03G11.19, ZK632.15, M110.13, F41D9.8, T21B4.21, F53F8.10, F10E7.12, F21D9.10, C02D4.16, Y54G9A.14, M01E5.8, T11A5.9, ZK1290.19, F42D1.5, ZK973.23, C05D12.11,
F27C1.18, T14G11.4, C41C4.20, Y13C8A.3, K02A6.6, C07H6.19, C10H11.11, D1022.15, F42H10.10, Y54E10A.26, C44E12.5, H36L18.4, F13G3.13, T06F4.16, C11E4.13, T06D8.16, C17H11.10, Y75B8A.49, Y37A1B.334, F25B4.13, F45D3.11, C47G2.18, Y54G2A.60, Y51A2D.31, C11E4.16,
F46H6.11, C25F6.23, C29H12.8, EGAP1.4, R186.11, F22F1.8, F52D10.10, C25F6.20, F33D4.11, T19B10.17, C39E9.19, T28B4.12, ZK377.10, M153.6, F32A6.7, W04D2.9, T24A11.8, H32K16.3, T09B4.21, W06F12.6, ZK622.6, F28D1.22, M03F8.8, T14G12.10, Y73B6BL.282,
C05B5.15, F16A11.9, F42E11.5, T24D3.3, F08G5.18, F10E9.18, F07B7.15, R10E12.8, F57F10.2, C07A12.11, F43G9.19, F14H12.14, K08A8.11, C03A3.8, Y60A3A.29, F08C6.16, C43H6.10, C06E7.92, H19M22.4, T21B6.16, ZK617.24, ZC328.6, C02F4.9, T13H10.5, B0563.17,
T01B10.14, K10C3.10, T01G5.10, B0495.17, F53H4.7, K02A11.5, R07D5.8, F59B2.18, Y75B7AL.8, K03A11.9, F13G11.145, C09D8.11, F27B3.9, C18A3.16, F02E8.9, W09C2.12, M18.11, F43C11.14, T05H4.16, K02E10.10, Y69E1A.11, F16H9.5, F08G2.17, K09A9.9, F25H10.2,
T02E9.13, F26F12.18, K02A2.8, F48D6.5, Y50D4C.7, T02E9.16, Y17G9A.88, F41E7.10, T06G6.13, W04G3.14, Y71F9AR.9, F42C5.13, K08F8.11, W01C8.10, F09D5.1, K03C7.15, T24D11.7, C29E6.9, C36F7.21, ZK973.18, C17H11.9, F39B1.5, F18G5.9, F43C9.5, C04C11.14,
F11H8.8, T12A7.12, Y41C4A.23, F49E10.17, R13H4.9, K08H10.14, F26F12.15, T27E4.13, Y43H11AL.7, F26A10.27, F56F3.8, B0285.15, B0454.17, ZK849.7, F52H3.9, W07G1.17, M176.14, C04C11.17, K10C2.11, anr-22, K07C11.13, C46G7.109, C43D7.13, F28F5.12, F36D4.11,
F14F3.11, F32H2.13, Y43E12A.4, C37A5.13, R193.5, B0034.13, F08F3.16, Y38F2AR.19, R186.9, F38B7.17, C32A9.3, K03A1.9, C47C12.7, K12H4.10, C47C12.8, F33A8.12, Y71F9AR.6, C30A5.15, C51E3.11, F14D12.13, R12B2.10, ZK863.11, C09D8.7, C50F4.18, W06A7.7,
ZK1025.14, Y37E11AL.15, Y42G9A.8, Y94H6A.15, T06D8.13, F11A6.12, Y53H1C.6, K11H12.14, T04C12.14, R02E12.10, C54G4.14, F33E2.11, Y71A12B.22, F43C11.13, F56F3.10, T14F9.10, R07B1.23, C54G7.5, F42H10.12, F59B10.8, C40C9.13, C16E9.24, D2005.9, F28F5.17, C29E6.8,
C25F6.27, C01F4.9, C09B7.3, T03G11.16, T24B8.15, M02D8.10, F20D1.19, Y110A2AL.16, ZK470.11, C54G7.10, W03G11.21, K11E4.8, R10E11.11, C16C2.5, Y54E5B.6, ZK836.7, Y62F5A.13, K06A1.8, Y39G10AR.27, H01G02.13, F52B10.18, T27F2.6, Y73B6BL.276, Y54G2A.62, F47B7.14,
T06H11.11, F54H5.12, F11C7.8, C30F12.8, Y38F1A.13, Y67D2.9, K04B12.8, F36D1.19, W05E10.12, C05A2.2, K08E5.12, F11A6.9, T06H11.18, F53B3.11, C08C3.7, F02D10.12, C10E2.8, T25B6.9, F32A6.8, K08E7.13, F01G10.20, R153.9, W01A11.13, Y75B7AL.7, F16D3.8,
Y26D4A.25, T27E4.20, F55F3.6, F02A9.9, F17H10.7, C04H4.4, T13H2.7, C44C10.13, B0034.16, C25F6.22, F17E5.6, Y67D8C.21, F11A6.10, K09F5.13, T22B11.7, C52B11.6, CD4.10, F33C8.10, C07B5.9, R04D3.14, M117.13, F55F3.5, C39E6.11, C16E9.12, Y37E3.27,
Y116F11B.19, Y53C10A.17, F25H10.5, Y75B8A.59, F08C6.17, C52G5.12, C04C11.20, F11C1.12, C56G3.4, B0310.8, T06E8.5, Y51A2D.38, F15A8.16, C54H2.11, W06D12.8, B0350.68, K10F12.8, C24G6.12, C07E3.13, T27A3.12, K08B12.9, F07C4.17, F46H6.12, R06C1.13, R52.12,
K08A8.7, C18D1.19, F52F12.18, T19C4.17, F44E8.44, C02D4.10, F10D7.9, Y41E3.465, C17H12.32, Y92C3A.5, ZC250.8, ZK39.11, F33D11.14, C24A3.13, F09F9.7, K01A6.10, T07D1.8, B0496.18, K03A1.8, Y40C5A.23, M04B2.12, C07A12.9, K09H11.16, Y57A10A.38, D2023.13,
C08D8.6, F13D11.12, C08G9.5, ZK617.21, F49E10.16, ZK809.10, F08G2.14, T27F7.11, B0240.6, F47F2.5, B0496.16, M03F4.12, ZC64.11, F42C5.15, C46A5.15, F01E11.19, ZC8.7, F46E10.16, C34E11.9, C05C9.6, Y69H2.19, C54E10.9, anr-41, F11D5.19, T28B4.6,
F49C5.14, T25C12.5, F49E10.25, T20F5.1, Y80D3A.13, F07A11.12, C23F12.8, F55C12.11, Y116F11A.9, W07G4.11, F45E1.8, T14G11.6, T05C12.14, W04A4.8, T12D8.12, C34C12.11, F18E2.8, C13C4.12, C05C9.5, F46G11.17, F28H7.12, Y76F7A.2, F26F12.16, R04F11.15, F09B12.8,
C50B6.15, F15C11.6, M01G5.10, T05A6.16, F56D1.10, Y40B1B.9, M163.21, Y79H2A.13, VK04G11.2, F46G11.15, F56E3.16, C06G1.17, Y97E10AL.5, C07G1.14, M60.9, ZC123.11, C18A3.19, C06G1.13, F35G2.17, R05H11.5, F13H6.25, F56F10.9, C56E6.13, T11F1.10, ZK1290.22,
C27C12.9, F11A1.14, H21P03.9, W06H8.11, C47A10.14, W04G5.14, F44D12.17, R11B5.11, F55D10.8, F32A11.9, K06C4.25, Y65B4BL.10, F35G2.19, T28B4.9, C50F4.17, F55E10.8, VC5.8, F59E12.14, C34F11.16, T24A11.5, C24A11.13, C06E4.20, VT21B10L.1, Y53C10A.18, T02E9.23,
F17B5.11, C17D12.11, C39F7.8, F30H5.8, W02H5.14, H03E18.3, F01E11.13, F07C3.17, B0379.11, Y47D3B.17, C09B7.5, K11C4.8, F56F10.8, T05C12.12, K04A8.17, K02A4.9, W03B1.16, F56E3.8, K08A8.30, H03E18.6, T27A10.11, F59D12.13, T22B7.19, F35A5.13, F43C9.6,
R90.7, Y71H2AL.3, C05B10.19, F08F1.15, C11G10.9, Y51H7D.1, Y61A9LA.13, K09G1.6, C54D10.20, ZC449.10, Y95B8A.16, K11E4.11, F11D5.22, R03A10.9, H13J03.2, F49H12.9, T04G9.8, K12F2.5, Y53C12A.12, Y39G8C.9, F11D5.10, ZK867.18, B0523.6, C34E7.8, F08F1.11,
Y41C4A.25, F41E7.17, F23F12.15, F46C3.9, W05E10.18, M163.19, ZC64.10, C17C3.22, ZK1193.9, F17C8.13, T27F7.8, Y7A9A.79, Y71A12B.29, C42D8.19, F45F2.15, F13D11.10, T01B6.9, ZK973.19, T02E9.9, F41D9.9, F11H8.9, C43F9.17, H02I12.11, B0379.9, C14F11.14,
Y39G10AR.29, F53B1.10, ZK973.20, F58G1.11, F52D10.13, K02A4.8, Y39B6A.74, W10C8.15, T27D12.7, C33D12.10, Y52D3.2, F16F9.6, F58A4.16, K01A6.11, C43C3.5, F25H8.13, C18F3.6, F13H6.17, C05A9.10, W10C8.10, Y67D8A.10, ZC190.15, C10G11.15, T01B6.7, F58H1.26,
ZC334.17, C04D8.5, Y42H9B.6, F35B12.11, F52F12.15, K08E4.10, T21H8.9, C40H1.11, R10H1.8, C29E6.16, ZK381.44, C10C6.12, C33F10.16, C17H12.34, F45B8.14, ZK262.16, Y26D4A.23, R01H5.1, F46F3.16, K08C7.9, Y24D9A.12, K08E5.8, C27C7.9, C30C11.8, F16A11.13,
C01B7.16, C01G12.14, ZC64.5, ZK84.11, F52B10.8, F54C4.6, ZC64.8, ZK617.19, Y47D3B.15, R03D7.14, F41E7.18, C25F6.13, R10E12.5, F46F3.13, C31H1.96, Y15E3A.11, K09E9.8, C43F9.14, T12G3.10, F52E1.15, W06B11.7, C35B8.6, M03D4.74, C50D2.12, F55B12.13,
T19C4.19, C48A7.7, Y75B8A.54, C38C6.9, D1022.17, Y37H2A.17, F57G12.14, H35B03.23, T09D3.10, Y39A3A.9, C53A5.18, F14D12.11, F10C1.13, F18A11.11, Y54F10AM.13, T07D4.6, M03E7.8, C06A6.12, R08B4.14, C25F6.12, ZC53.16, F09E10.14, K10H10.11, E01H11.5, H32C10.100,
K04H4.14, M79.11, C15H11.17, F33E2.12, C33F10.20, C32A3.6, K03H9.10, C18A3.17, ZC506.7, Y111B2A.32, F20D1.17, C14F5.8, W05E10.16, K03H4.4, F14F3.16, C34H3.14, C54A12.5, B0350.84, C16E9.28, H30A04.2, F35G2.21, M79.12, C47G2.21, C33D12.16, F20B10.8,
F46E10.13, F55F3.8, R08B4.6, F52B10.5, F21C10.16, F01F1.16, F40F12.11, T01C3.13, F36H1.17, ZK377.14, W08F4.18, C09G1.6, Y64G10A.355, Y106G6D.10, B0395.7, K10D6.17, K04G2.15, F28F9.10, R11E3.16, F13D11.17, T23F2.12, F28C10.5, C35B1.10, T02E9.20, R02E4.4,
Y55F3C.15, C54H2.8, C48D5.7, anr-38, Y53F4B.55, C24A8.11, T02E1.10, H08J11.13, C31G12.10, F41D9.14, F57B7.11, F35B12.17, D2023.15, anr-52, F14H12.9, R07C3.17, F54F3.6, F54D12.16, C07A12.10, C49A1.16, F10E9.20, C05D12.8, F54E4.10, T07H3.9, Y69H2.20
